GO term: vitamin D response element binding
Species: Danio rerio
Database: Gene Ontology annotations
Description: Binding to a vitamin D response element (VDRE), a short sequence with dyad symmetry found in the promoters of some of the cellular immediate-early genes, regulated by serum.
Identifier: GO:0070644
Synonyms: VDRE binding
Parent terms: is a RNA polymerase II cis-regulatory region sequence-specific DNA binding
Aspect: molecular function
Evidence codes: IBA biological aspect of ancestor; IDA direct assay

Genes annotated directly (2):
- vdra (vitamin D receptor a): contributes to, IDA PMID:25279795; IBA
- vdrb (vitamin D receptor b): contributes to, IDA PMID:25279795; IBA
